Disease: cerebrotendinous xanthomatosis
Species: Homo sapiens
Database: Alliance of Genome Resources disease annotations
Description: A xanthomatosis that is characterized by a deficiency in the production of the bile acid, chenodeoxycholic acid that has material basis in homozygous or compound heterozygous mutation in the CYP27A1 gene, which encodes sterol 27-hydroxylase, on chromosome 2q35.
Identifier: DOID:4810
Synonyms: cerebral cholesterinoses; cerebral cholesterinosis; cerebrotendinous xanthomatoses; cholestanol storage disease; CTX; Van Bogaert Scherer Epstein disease
Parent terms: is a lipid metabolism disorder; is a xanthomatosis
Evidence codes: IAGP association of genotype and phenotype

Associated genes (1):
- CYP27A1 (cytochrome P450 family 27 subfamily A member 1): implicated, IAGP PMID:2019602; IAGP
